# Familial apolipoprotein A5 deficiency ORPHA:530849

Organism: Homo sapiens
Source: Enrichr library Orphanet Augmented 2021
Set type: genes associated with a disease
Resource: http://www.orphadata.org/

Genes (101):
- UGT2B10 (UDP glucuronosyltransferase family 2 member B10)
- MBL2 (mannose binding lectin 2)
- AGXT (alanine--glyoxylate aminotransferase)
- SERPINA11 (serpin family A member 11)
- SERPINC1 (serpin family C member 1)
- APOA4 (apolipoprotein A4)
- C8B (complement C8 beta chain)
- ANGPTL8 (angiopoietin like 8)
- SLC17A1 (solute carrier family 17 member 1)
- OTC (ornithine transcarbamylase)
- FABP1 (fatty acid binding protein 1)
- SLC22A7 (solute carrier family 22 member 7)
- ABCG5 (ATP binding cassette subfamily G member 5)
- TTR (transthyretin)
- ITIH2 (inter-alpha-trypsin inhibitor heavy chain 2)
- GC (GC vitamin D binding protein)
- BHMT (betaine--homocysteine S-methyltransferase)
- KNG1 (kininogen 1)
- HGFAC (HGF activator)
- HPX (hemopexin)
- AGXT2 (alanine--glyoxylate aminotransferase 2)
- F2 (coagulation factor II, thrombin)
- SLCO1B1 (solute carrier organic anion transporter family member 1B1)
- CFHR4 (complement factor H related 4)
- AHSG (alpha 2-HS glycoprotein)
- SERPINA4 (serpin family A member 4)
- MAT1A (methionine adenosyltransferase 1A)
- CFHR5 (complement factor H related 5)
- SLC2A2 (solute carrier family 2 member 2)
- APOH (apolipoprotein H)
- C8A (complement C8 alpha chain)
- SULT2A1 (sulfotransferase family 2A member 1)
- MTND4P20 (MT-ND4 pseudogene 20)
- VTN (vitronectin)
- C9 (complement C9)
- NR0B2 (nuclear receptor subfamily 0 group B member 2)
- BAAT (bile acid-CoA:amino acid N-acyltransferase)
- UROC1 (urocanate hydratase 1)
- APOC3 (apolipoprotein C3)
- C3P1 (complement 3 precursor pseudogene)
- APOB (apolipoprotein B)
- ITIH1 (inter-alpha-trypsin inhibitor heavy chain 1)
- SAA4 (serum amyloid A4, constitutive)
- CFHR2 (complement factor H related 2)
- HPD (4-hydroxyphenylpyruvate dioxygenase)
- RTP3 (receptor transporter protein 3)
- LBP (lipopolysaccharide binding protein)
- SERPINA7 (serpin family A member 7)
- IGFBP1 (insulin like growth factor binding protein 1)
- ABCG8 (ATP binding cassette subfamily G member 8)
- F13B (coagulation factor XIII B chain)
- OR10J6P (olfactory receptor family 10 subfamily J member 6 pseudogene)
- ALB (albumin)
- FGA (fibrinogen alpha chain)
- F9 (coagulation factor IX)
- APOA5 (apolipoprotein A5)
- OIT3 (oncoprotein induced transcript 3)
- UGT2B4 (UDP glucuronosyltransferase family 2 member B4)
- CPB2 (carboxypeptidase B2)
- HAO2 (hydroxyacid oxidase 2)
- SLC25A47 (solute carrier family 25 member 47)
- SLC22A10 (solute carrier family 22 member 10 (gene/pseudogene))
- SMUG1P1 (single-strand-selective monofunctional uracil-DNA glycosylase 1 pseudogene 1)
- HAO1 (hydroxyacid oxidase 1)
- ORM2 (orosomucoid 2)
- ACOT12 (acyl-CoA thioesterase 12)
- INHBC (inhibin subunit beta C)
- PAH (phenylalanine hydroxylase)
- APOF (apolipoprotein F)
- CRP (C-reactive protein)
- PRODH2 (proline dehydrogenase 2)
- PON1 (paraoxonase 1)
- NR1H4 (nuclear receptor subfamily 1 group H member 4)
- UGT1A4 (UDP glucuronosyltransferase family 1 member A4)
- APOA1 (apolipoprotein A1)
- F11 (coagulation factor XI)
- FGB (fibrinogen beta chain)
- FGL1 (fibrinogen like 1)
- FGG (fibrinogen gamma chain)
- FTCD (formimidoyltransferase cyclodeaminase)
- ENPP7 (ectonucleotide pyrophosphatase/phosphodiesterase 7)
- AKR1D1 (aldo-keto reductase family 1 member D1)
- APOA2 (apolipoprotein A2)
- FETUB (fetuin B)
- TM4SF5 (transmembrane 4 L six family member 5)
- AFM (afamin)
- F7 (coagulation factor VII)
- AMBP (alpha-1-microglobulin/bikunin precursor)
- SERPINA6 (serpin family A member 6)
- SLC17A2 (solute carrier family 17 member 2)
- AKR1C4 (aldo-keto reductase family 1 member C4)
- CYP8B1 (cytochrome P450 family 8 subfamily B member 1)
- SMLR1 (small leucine rich protein 1)
- PLA2G12B (phospholipase A2 group XIIB)
- UGT2B27P (UDP glucuronosyltransferase family 2 member B27, pseudogene)
- HPR (haptoglobin-related protein)
- ITIH3 (inter-alpha-trypsin inhibitor heavy chain 3)
- CCND2P1 (cyclin D2 pseudogene 1)
- TAT (tyrosine aminotransferase)
- CPN1 (carboxypeptidase N subunit 1)
- APCS (amyloid P component, serum)
